Congenital keratoglobus
Homo sapiens, DisGeNET, all sources

UMLS: C0344530
Class: Congenital Abnormality

Score 0.3 or more (1):
CHRDL1

Score 0.1 to 0.3 (40):
LTBP2 CDH11 COL1A1 COL5A1 COL5A2 COL11A1 ELN FBN1 FKTN FGD1 FGFR2 GTF2I LETM1 LIMK1 NFIX PIK3R1 PITX2 PPP2CA RFC2 TEK CLIP2 NSD2 NELFA BAZ1B LARGE1
GTF2IRD1 POMT1 PRDM5 KIFBP TINF2 TBL2 GMPPB POMT2 POMGNT1 PIEZO2 FKRP GNPTAB SLC2A10 POMK ZNF469

Score below 0.1, mostly text-mined (5):
COL8A1 COL8A2 SMAD1 RPS6KB2 ZAP70
